3MC syndrome 2
Homo sapiens, Rat Genome Database disease ontology annotations

A 3MC syndrome that has material basis in autosomal recessive inheritance of homozygous mutation in the collectin subfamily member 11 gene (COLEC11) on chromosome 2p25.

Identifier: DOID:0060576
Synonyms: 3MC2; Carnevale Krajewska Fischetto syndrome; Carnevale Syndrome; COLEC11-RELATED CONDITION; oculo-skeletal-abdominal syndrome; OSA Syndrome
Parent terms: is a 3MC syndrome; is a ptosis; is a cryptorchidism; is a strabismus; is a Congenital Hip Dislocation
Evidence codes: EXP inferred from experiment; IAGP association of genotype and phenotype

Genes annotated directly (3):
- COLEC11 (collectin subfamily member 11): EXP from CTD PMID:21258343; IAGP from ClinVar; IAGP from OMIM; 3 more
- MASP1 (MBL associated serine protease 1): EXP from CTD PMID:21258343
- SLC26A2 (solute carrier family 26 member 2): IAGP from ClinVar PMID:10465113; IAGP from ClinVar PMID:10482955; IAGP from ClinVar PMID:11241838
